# anterograde axonal transport of neurotransmitter receptor complex (GO:0140231)

Organism: Mus musculus
Source: miEAA, GO Annotations indirect mature

microRNAs (2):
mmu-miR-30e-5p, mmu-miR-340-5p
